# starvation resistant

Organism: Caenorhabditis elegans
Source: WormBase phenotype annotations

Animals show enhanced tolerance to deprivation of nourishment, compared to control.

Genes whose perturbation gives this phenotype (2):
- ifg-1 (MIF4G domain-containing protein): (RNAi) WBPaper00029007
- rsks-1 (Ribosomal protein S6 kinase beta): (RNAi) WBPaper00029007

Identifier: WBPhenotype:0000458
Parent terms: is a organism starvation response variant
